Organism: Drosophila melanogaster
Source: FlyEnrichr library GO Molecular Function 2018
Set type: genes annotated to a Gene Ontology molecular function

Genes (25):
alphaSnap Bet1 btsz car dor gammaSnap1 gammaSnap2 l(2)gl scat Slh Snap24 Snap25 Snap29 Syt1 Syt14 Syt4 Syt7 Sytalpha Sytbeta Tomosyn unc-13 Vamp7 Vps16A Vps33B Vps52

Gene list: syntaxin binding (GO:0019905)
